Disease: cardiac arrest
Species: Homo sapiens
Database: Rat Genome Database disease ontology annotations
Description: A congestive heart failure characterized by a sudden stop in effective blood circulation due to the failure of the heart to contract effectively or at all.
Identifier: DOID:0060319
Synonyms: Asystole; asystoles; Cardiopulmonary Arrest; circulatory arrest; heart arrest
Parent terms: is a congestive heart failure
Child terms with annotated genes: Sudden Cardiac Death (34)
Evidence codes: EXP inferred from experiment; IAGP association of genotype and phenotype; IEP expression pattern; ISO sequence orthology

Genes annotated directly (35):
- DSG2 (desmoglein 2): IAGP from ClinVar PMID:23861362
- DSP (desmoplakin): IAGP from ClinVar PMID:25741868
- NEBL (nebulette): IAGP from ClinVar PMID:25741868
- SOD1 (superoxide dismutase 1): ISO PMID:15843790
- GAS5 (growth arrest specific 5): ISO PMID:30824348 | ameliorates, ISO PMID:30824348
- IFNG (interferon gamma): EXP from CTD PMID:9806674
- KCNJ2 (potassium inwardly rectifying channel subfamily J member 2): IAGP from ClinVar PMID:12148092
- MYBPC3 (myosin binding protein C3): IAGP from ClinVar PMID:22958901
- AKT1 (AKT serine/threonine kinase 1): ISO PMID:20363892
- TNF (tumor necrosis factor): EXP from CTD PMID:9806674; ISO PMID:18679114
- CACNB2 (calcium voltage-gated channel auxiliary subunit beta 2): IAGP from ClinVar; IAGP from ClinVar PMID:17576681; IAGP from ClinVar PMID:25741868
- SCN5A (sodium voltage-gated channel alpha subunit 5): IAGP from ClinVar PMID:12354768; IAGP from ClinVar PMID:16325048; IAGP from ClinVar PMID:20129283
- CACNA2D1 (calcium voltage-gated channel auxiliary subunit alpha2delta 1): IAGP from ClinVar PMID:21383000
- MIR23A (microRNA 23a): ISO PMID:30824348
- DSC2 (desmocollin 2): IAGP from ClinVar PMID:18678517; IAGP from ClinVar PMID:25741868
- SPOP (speckle type BTB/POZ protein): IAGP from ClinVar PMID:25741868
- CCL5 (C-C motif chemokine ligand 5): ISO PMID:19756023
- TRPM4 (transient receptor potential cation channel subfamily M member 4): IAGP from ClinVar PMID:28492532 | treatment, ISO PMID:26010685
- TBCK (TBC1 domain containing kinase): IAGP from ClinVar PMID:25741868
- SLMAP (sarcolemma associated protein): IAGP from ClinVar
- KCNN2 (potassium calcium-activated channel subfamily N member 2): EXP from CTD PMID:32909839
- AKAP9 (A-kinase anchoring protein 9): IAGP from ClinVar; IAGP from ClinVar PMID:25741868; IAGP from ClinVar PMID:28492532
- ANK2 (ankyrin 2): IAGP from ClinVar PMID:25741868; IAGP from ClinVar PMID:28492532
- PRKAG2 (protein kinase AMP-activated non-catalytic subunit gamma 2): IAGP from ClinVar PMID:24033266
- RYR1 (ryanodine receptor 1): IAGP from ClinVar PMID:25741868
- IL18 (interleukin 18): ISO PMID:18679114
- RYR2 (ryanodine receptor 2): IAGP from ClinVar
- INS (insulin): EXP from CTD PMID:17449947
- EP300 (EP300 lysine acetyltransferase): IEP PMID:19577077
- ABCC8 (ATP binding cassette subfamily C member 8): treatment, ISO PMID:26010685
- DYNLL1 (dynein light chain LC8-type 1): ISO PMID:9522364
- ATG7 (autophagy related 7): ameliorates, ISO PMID:26071643
- EPHX2 (epoxide hydrolase 2): ISO PMID:17728042
- ALPK3 (alpha kinase 3): IAGP from ClinVar PMID:25741868
- ITPR1 (inositol 1,4,5-trisphosphate receptor type 1): ISO PMID:21859719

Further genes annotated to more specific terms (27):
ACSL3 ADRA2B APOB CACNA1C GJA1 GPD1L HCN4 IL6 ITGB3 JUP KCNH2 KNG1 LMNA MYH6 MYH7 MYL2 MYOM2 PKP2 PPA2 RBM20 SCN10A SLC25A4 SP4 TMEM43 TNNI3
TNNT2 TTN
